head mesenchyme (part 1 of 2)
Mus musculus, Alliance of Genome Resources curated wild-type expression

Identifier: EMAPA:16098
Parent terms: is a embryo mesenchyme; part of head
Child terms with annotated genes: mesenchyme derived from head mesoderm (52); head mesenchyme derived from neural crest (117); head paraxial mesenchyme (77); face mesenchyme (288); cranial mesenchyme (56)
Aspect: anatomical structure

Genes expressed here (666):
- 1600012H06Rik: (TS23, RNA in situ) PMID:21267068
- 1810055G02Rik (RIKEN cDNA 1810055G02 gene): (TS23, RNA in situ) PMID:21267068
- 4921524J17Rik: (TS23, RNA in situ) PMID:21267068
- A530020G20Rik: (TS23, RNA in situ) PMID:21267068
- Abcc1: (TS15, RNA in situ) PMID:12466855
- Abcf3: (TS23, RNA in situ) PMID:21267068
- Abi2: (TS16, RNA in situ) PMID:10995551
- Acadl: (TS23, RNA in situ) PMID:21267068
- Acat2: (TS23, RNA in situ) PMID:21267068
- Ache: (TS23, RNA in situ) PMID:21267068
- Acp2: (TS16, immunohistochemistry) PMID:23780826
- Actc1: (TS19, RNA in situ) PMID:1794310; (TS20, RNA in situ) PMID:1794310; 1 more
- Acvr1: (TS20, RNA in situ) PMID:7577669
- Adamts9: (TS25, RNA in situ) PMID:15939373; (TS23, RNA in situ) PMID:15939373; 3 more
- Adamtsl5 (ADAMTS-like 5): (TS24, immunohistochemistry) PMID:23010571
- Adgra2: (TS17, RNA in situ) PMID:18848646
- Adgra3: (TS17, RNA in situ) PMID:18848646
- Adgre1: (TS16, immunohistochemistry) PMID:10567732
- Adh7: (TS15, RNA in situ) PMID:8621625
- Adra2a: (TS22, RNA in situ) PMID:9415717; (TS15, RNA in situ) PMID:9415717; 4 more
- Aebp1 (AE binding protein 1): (TS17, immunohistochemistry) PMID:15749083
- Aff2: (TS17, RNA in situ) PMID:28363736
- Ahnak (AHNAK nucleoprotein): (TS20, RNA in situ) PMID:11284963; (TS12, immunohistochemistry) PMID:14516657; 1 more
- Aif1: (TS17, immunohistochemistry) PMID:40934928; (TS15, immunohistochemistry) PMID:18680569
- Aimp2: (TS23, RNA in situ) PMID:21267068
- Alcam: (TS14, RNA in situ) PMID:22008794
- Aldh1a1 (aldehyde dehydrogenase family 1, subfamily A1): (TS13, RNA in situ) PMID:9097025
- Aldh1a2: (TS20, RNA in situ) PMID:9106168; (TS17, RNA in situ) PMID:28363736; 1 more
- Aldh1a3: (TS23, RNA in situ) PMID:21267068
- Alk: (TS20, RNA in situ) PMID:16458083; (TS20, immunohistochemistry) PMID:16458083; 4 more
- Alpl: (TS23, RNA in situ) PMID:21267068
- Alx1: (TS17, RNA in situ) PMID:12086465; (TS17, RNA in situ) PMID:41010016; 3 more
- Alx3: (TS22, RNA in situ) PMID:9676189; (TS15, RNA in situ) PMID:24780627; 4 more
- Alx4: (TS14, RNA in situ) PMID:9426253; (TS19, RNA in situ) PMID:9426253; 3 more
- Ambp: (TS21, immunohistochemistry) PMID:12204273
- Amelx: (TS19, immunohistochemistry) PMID:19097165
- Amer1: (TS15, RNA in situ) PMID:20503382
- Amigo2: (TS17, RNA in situ) PMID:18848646
- Ankrd11: (TS21, immunohistochemistry) PMID:33996804
- Ano1: (TS20, RNA in situ) PMID:19059364; (TS22, RNA in situ) PMID:19059364; 1 more
- Ano10: (TS26, RNA in situ) PMID:19059364; (TS20, RNA in situ) PMID:19059364
- Ano3: (TS17, RNA in situ) PMID:19059364
- Ano6: (TS20, RNA in situ) PMID:19059364; (TS13, RNA in situ) PMID:19059364; 2 more
- Ano8: (TS22, RNA in situ) PMID:19059364; (TS26, RNA in situ) PMID:19059364; 2 more
- Apcdd1: (TS12, RNA in situ) PMID:15465500; (TS13, RNA in situ) PMID:15465500
- Apobec2: (TS23, RNA in situ) PMID:21267068
- Apod: (TS17, RNA in situ) PMID:11744388; (TS21, RNA in situ) PMID:11744388; 3 more
- App: (TS15, RNA in situ) PMID:12466855
- Aqp1: (TS24, RNA in situ) PMID:32857879
- Arid1a: (TS15, RNA in situ) PMID:21647563
- Arid1b: (TS15, RNA in situ) PMID:21647563
- Arid5b: (TS19, RNA in situ) PMID:11404092
- Armh4 (armadillo-like helical domain containing 4): (TS23, RNA in situ) PMID:21267068
- Arpp21: (TS23, RNA in situ) PMID:21267068
- Arsi: (TS22, RNA in situ) PMID:20503373
- Asb2: (TS23, RNA in situ) PMID:21267068
- Ash2l: (TS15, RNA in situ) PMID:20463296
- Atf4: (TS12, RNA in situ) PMID:11025215
- AW551984: (TS17, RNA in situ) PMID:28363736
- Axin2: (TS17, RNA in situ) PMID:23606270
- Axl: (TS23, RNA in situ) PMID:21267068
- Baalc: (TS14, immunohistochemistry) PMID:15749074
- Barx1: (TS20, RNA in situ) PMID:7669690; (TS21, RNA in situ) PMID:7669690
- Bcas3 (BCAS3 microtubule associated cell migration factor): (TS15, RNA in situ) PMID:16099728; (TS17, RNA in situ) PMID:16099728
- Bcl11b: (TS24, immunohistochemistry) PMID:25511173
- Bcl2 (B cell leukemia/lymphoma 2): (TS20, immunohistochemistry) PMID:8030757
- Bex1 (brain expressed X-linked 1): (TS23, RNA in situ) PMID:21267068
- Bgn: (TS19, RNA in situ) PMID:12799472; (TS22, RNA in situ) PMID:33219434; 1 more
- Bin1: (TS20, RNA in situ) PMID:19633357
- Bmp2: (TS19, RNA in situ) PMID:11641221; (TS17, RNA in situ) PMID:9463347; 2 more
- Bmp4: (TS20, RNA in situ) PMID:9584130; (TS20, RNA in situ) PMID:14654219; 2 more
- Bmp5: (TS13, RNA in situ) PMID:9187146
- Bmp6: (TS20, RNA in situ) PMID:9584130
- Bmp7: (TS13, RNA in situ) PMID:9187146; (TS19, RNA in situ) PMID:9056639; 2 more
- Bmper (BMP-binding endothelial regulator): (TS22, RNA in situ) PMID:32857879
- Bmpr1a: (TS20, RNA in situ) PMID:7750489
- Bmpr1b: (TS20, RNA in situ) PMID:7750489
- Bnc2: (TS24, knock-in reporter) PMID:19706529
- Boc: (TS22, RNA in situ) PMID:11891987; (TS19, RNA in situ) PMID:11891987; 3 more
- Bok: (TS17, RNA in situ) PMID:11741941
- Cacna2d3: (TS23, RNA in situ) PMID:21267068
- Camk2a: (TS23, RNA in situ) PMID:21267068
- Cap2: (TS23, RNA in situ) PMID:21267068
- Capn3: (TS20, immunohistochemistry) PMID:12634108
- Capza1: (TS23, RNA in situ) PMID:21267068
- Carm1: (TS17, RNA in situ) PMID:19598128
- Casp3: (TS15, immunohistochemistry) PMID:33322598; (TS15, immunohistochemistry) PMID:17442300; 2 more
- Cav3 (caveolin 3): (TS23, RNA in situ) PMID:21267068
- Cavin1: (TS24, RNA in situ) PMID:32857879
- Cavin2: (TS23, RNA in situ) PMID:21267068
- Cbr3: (TS15, RNA in situ) PMID:12466855
- Ccbe1: (TS13, RNA in situ) PMID:22252499; (TS14, RNA in situ) PMID:22252499
- Ccn2 (cellular communication network factor 2): (TS13, RNA in situ) PMID:15376321; (TS16, RNA in situ) PMID:15376321
- Ccn4: (TS24, RNA in situ) PMID:32857879
- Ccnd1: (TS12, RNA in situ) PMID:9603423
- Ccnd2: (TS12, RNA in situ) PMID:9603423
- Ccnd3: (TS12, RNA in situ) PMID:9603423
- Cd248: (TS19, knock-in reporter) PMID:21402174; (TS20, knock-in reporter) PMID:21402174; 3 more
- Cd34: (TS14, RNA in situ) PMID:9310481; (TS16, RNA in situ) PMID:9310481; 1 more
- Cd44: (TS15, immunohistochemistry) PMID:7507029
- Cdca4: (TS23, RNA in situ) PMID:16546331; (TS22, RNA in situ) PMID:16546331; 3 more
- Cdh1: (TS19, immunohistochemistry) PMID:23261931; (TS12, knock-in reporter) PMID:18515427
- Cdh11: (TS12, RNA in situ) PMID:7750650; (TS14, RNA in situ) PMID:7750650; 8 more
- Cdh2: (TS12, RNA in situ) PMID:7750650; (TS12, immunohistochemistry) PMID:21326203; 1 more
- Cdon: (TS19, RNA in situ) PMID:10974670; (TS15, RNA in situ) PMID:10974670; 2 more
- Ceacam1: (TS23, immunohistochemistry) PMID:8896983
- Celsr3: (TS12, RNA in situ) PMID:17937400
- Cenpu: (TS19, RNA in situ) PMID:15116101
- Cfap410: (TS15, RNA in situ) PMID:12466855
- Cfdp1: (TS16, immunohistochemistry) PMID:10415329
- Chchd2: (TS23, RNA in situ) PMID:21267068
- Chd8: (TS20, RNA in situ) PMID:30277262
- Chl1: (TS24, RNA in situ) PMID:32857879
- Chrd: (TS12, RNA in situ) PMID:12397106
- Chrdl1: (TS20, RNA in situ) PMID:11401399
- Chst2: (TS23, RNA in situ) PMID:21267068
- Cited2 (Cbp/p300-interacting transactivator, with Glu/Asp-rich carboxy-terminal domain, 2): (TS14, RNA in situ) PMID:19598128
- Clec10a: (TS22, immunohistochemistry) PMID:9613827
- Clec11a: (TS24, RNA in situ) PMID:32857879
- Clec14a: (TS23, RNA in situ) PMID:21267068
- Cmklr1: (TS22, immunohistochemistry) PMID:19996735
- Cnbp (cellular nucleic acid binding protein): (TS12, RNA in situ)
- Cngb1: (TS23, RNA in situ) PMID:21267068
- Cnot1: (TS13, RNA in situ) PMID:31006510
- Cobl: (TS17, knock-in reporter) PMID:7586755; (TS15, knock-in reporter) PMID:7586755
- Col14a1: (TS23, RNA in situ) PMID:21267068
- Col1a1 (collagen, type I, alpha 1): (TS15, RNA in situ) PMID:8785585; (TS17, RNA in situ) PMID:8785585; 1 more
- Col1a2: (TS15, RNA in situ) PMID:8785585; (TS13, RNA in situ) PMID:8785585; 1 more
- Col2a1: (TS24, RNA in situ) PMID:9119111; (TS26, RNA in situ) PMID:9119111; 20 more
- Col3a1: (TS15, RNA in situ) PMID:8785585; (TS17, RNA in situ) PMID:8785585
- Col5a1: (TS24, RNA in situ) PMID:17024418; (TS24, RNA in situ) PMID:15908193; 4 more
- Col5a2: (TS24, RNA in situ) PMID:1297453
- Col6a1: (TS22, immunohistochemistry) PMID:8806434; (TS19, immunohistochemistry) PMID:8806434; 5 more
- Col6a2: (TS20, immunohistochemistry) PMID:8806434; (TS15, RNA in situ) PMID:12466855; 3 more
- Col6a3: (TS19, immunohistochemistry) PMID:8806434; (TS20, immunohistochemistry) PMID:8806434; 2 more
- Cped1: (TS23, RNA in situ) PMID:21267068
- Crabp1: (TS15, RNA in situ) PMID:1333403; (TS15, immunohistochemistry) PMID:1966832; 11 more
- Crabp2: (TS17, RNA in situ) PMID:1333403; (TS13, RNA in situ) PMID:1333403; 1 more
- Csrp2: (TS20, RNA in situ) PMID:11748300; (TS15, RNA in situ) PMID:11748300; 1 more
- Cstb: (TS15, RNA in situ) PMID:12466855
- Ctcf: (TS20, RNA in situ) PMID:21288905; (TS21, RNA in situ) PMID:21288905
- Cth: (TS23, RNA in situ) PMID:21267068
- Cthrc1: (TS22, RNA in situ) PMID:16678498
- Ctsb: (TS18, RNA in situ) PMID:21648018
- Ctsd: (TS18, RNA in situ) PMID:21648018
- Cwh43: (TS23, RNA in situ) PMID:21267068
- Cx3cr1: (TS15, knock-in reporter) PMID:27135602
- Cxadr: (TS15, RNA in situ) PMID:12466855
- Cxcl12: (TS19, RNA in situ) PMID:10479460; (TS22, RNA in situ) PMID:38095299; 4 more
- Cxcl2: (TS19, immunohistochemistry) PMID:11444905; (TS20, immunohistochemistry) PMID:11444905
- Cxcr2: (TS20, immunohistochemistry) PMID:11444905
- Cxxc4: (TS23, RNA in situ) PMID:21267068
- Cyfip1: (TS22, RNA in situ) PMID:9756361
- Cygb: (TS15, RNA in situ) PMID:16899760; (TS20, RNA in situ) PMID:16899760
- Cyp26a1: (TS17, RNA in situ) PMID:10354487; (TS15, RNA in situ) PMID:10354487; 2 more
- Cyp26c1 (cytochrome P450, family 26, subfamily c, polypeptide 1): (TS17, RNA in situ) PMID:12915310; (TS15, RNA in situ) PMID:12915310; 4 more
- Cyp7b1: (TS23, RNA in situ) PMID:21267068
- Dab2: (TS15, immunohistochemistry) PMID:18680569
- Dach1: (TS16, immunohistochemistry) PMID:11543628; (TS19, RNA in situ) PMID:11804780; 5 more
- Dach2: (TS17, RNA in situ) PMID:11287190; (TS15, RNA in situ) PMID:11287190
- Dact1: (TS15, RNA in situ) PMID:16278878; (TS14, RNA in situ) PMID:16881060; 1 more
- Dact3: (TS14, RNA in situ) PMID:16881060
- Dbx1: (TS23, RNA in situ) PMID:21267068
- Dct: (TS21, RNA in situ) PMID:7619726; (TS18, RNA in situ) PMID:7536655; 7 more
- Ddit4l: (TS23, RNA in situ) PMID:21267068
- Dennd2b: (TS19, RNA in situ) PMID:19843505
- Des: (TS23, RNA in situ) PMID:21267068
- Dgcr2: (TS15, RNA in situ) PMID:9107688
- Dgkq: (TS19, immunohistochemistry) PMID:24079595; (TS17, immunohistochemistry) PMID:24079595
- Disp1: (TS17, RNA in situ) PMID:12372258
- Dixdc1: (TS20, RNA in situ) PMID:16378754; (TS13, RNA in situ) PMID:16378754; 3 more
- Dkk1: (TS15, RNA in situ) PMID:10495270; (TS15, RNA in situ) PMID:15053977; 6 more
- Dkk2: (TS19, RNA in situ) PMID:10495270; (TS24, RNA in situ) PMID:32857879; 4 more
- Dkk3 (dickkopf WNT signaling pathway inhibitor 3): (TS17, RNA in situ) PMID:15053977; (TS17, RNA in situ) PMID:10495270; 2 more
- Dlg1: (TS13, knock-in reporter) PMID:11238884
- Dlk1: (TS24, RNA in situ) PMID:32857879
- Dlx2: (TS13, RNA in situ) PMID:8098616
- Dlx3: (TS20, RNA in situ) PMID:7893603
- Dlx5: (TS21, RNA in situ) PMID:9763476; (TS19, RNA in situ) PMID:20824629; 1 more
- Dlx6: (TS14, RNA in situ) PMID:7907794
- Dmxl1: (TS17, RNA in situ) PMID:41330162
- Dnd1: (TS15, RNA in situ) PMID:15902260
- Dner: (TS23, RNA in situ) PMID:21267068
- Dnm3os: (TS17, RNA in situ) PMID:12124942
- Dpp6: (TS19, RNA in situ) PMID:20817268; (TS21, RNA in situ) PMID:20817268
- Dpyd: (TS12, RNA in situ) PMID:22008794; (TS13, RNA in situ) PMID:22008794
- Dtna: (TS13, immunohistochemistry) PMID:15261837
- Dusp6: (TS20, RNA in situ) PMID:12128234; (TS12, RNA in situ) PMID:12128234; 5 more
- Dusp7: (TS26, RNA in situ) PMID:18058922
- Dusp9: (TS17, RNA in situ) PMID:18058922; (TS18, RNA in situ) PMID:11988087
- Dvl1: (TS25, RNA in situ) PMID:16487141
- Ece1: (TS17, RNA in situ) PMID:9649553
- Eda: (TS20, RNA in situ) PMID:12972005; (TS16, RNA in situ) PMID:12972005
- Edar (ectodysplasin-A receptor): (TS20, RNA in situ) PMID:12972005
- Ednra: (TS15, RNA in situ) PMID:15664398; (TS17, RNA in situ) PMID:9649553
- Eepd1 (endonuclease/exonuclease/phosphatase family domain containing 1): (TS21, RNA in situ) PMID:16139508
- Efemp1: (TS15, RNA in situ) PMID:11741941; (TS15, RNA in situ) PMID:12915309
- Efna3: (TS15, RNA in situ) PMID:16466970
- Efna5: (TS17, RNA in situ) PMID:10781950
- Efnb1: (TS15, RNA in situ) PMID:7649373; (TS20, immunohistochemistry) PMID:11306625
- Efnb2: (TS13, knock-in reporter) PMID:11880349; (TS15, knock-in reporter) PMID:11880349
- Eftud2: (TS13, RNA in situ) PMID:31276534
- Egfl6: (TS19, RNA in situ) PMID:11044626
- Egfl7: (TS15, knock-in reporter) PMID:9986727; (TS13, knock-in reporter) PMID:9986727; 4 more
- Eif2s3x (eukaryotic translation initiation factor 2, subunit 3, structural gene X-linked): (TS23, RNA in situ) PMID:21267068
- Elk3: (TS20, RNA in situ) PMID:11287193; (TS13, RNA in situ) PMID:11287193
- Emilin3: (TS22, RNA in situ) PMID:22334695
- Emx2: (TS17, immunohistochemistry) PMID:9831645; (TS14, immunohistochemistry) PMID:9831645; 2 more
- En1: (TS20, RNA in situ) PMID:2908202; (TS20, RNA in situ) PMID:26340333; 4 more
- Epb41l1: (TS23, RNA in situ) PMID:21267068
- Epha2: (TS13, RNA in situ) PMID:7947319; (TS13, RNA in situ) PMID:7918100; 4 more
- Epha3: (TS22, RNA in situ) PMID:32857879; (TS23, RNA in situ) PMID:21267068
- Epha4: (TS12, RNA in situ) PMID:9256343; (TS14, RNA in situ) PMID:9256343
- Epha7: (TS20, RNA in situ) PMID:8541219; (TS21, RNA in situ) PMID:8541219
- Ephb2: (TS15, RNA in situ) PMID:11403717; (TS13, RNA in situ) PMID:7947319; 1 more
- Ephb3: (TS15, RNA in situ) PMID:7947319; (TS14, RNA in situ) PMID:7947319; 5 more
- Epo: (TS12, immunohistochemistry)
- Epor (erythropoietin receptor): (TS12, immunohistochemistry)
- Erg: (TS15, RNA in situ) PMID:12466855
- Esrrg: (TS17, immunohistochemistry) PMID:21138943; (TS20, immunohistochemistry) PMID:21138943; 3 more
- Ets1: (TS21, RNA in situ) PMID:7689222; (TS18, RNA in situ) PMID:8179996
- Ets2: (TS15, RNA in situ) PMID:12466855
- Eya1: (TS13, RNA in situ) PMID:9006082; (TS17, RNA in situ) PMID:9006082; 4 more
- Eya2: (TS13, RNA in situ) PMID:9006082
- Eya3: (TS17, RNA in situ) PMID:9006082; (TS15, RNA in situ) PMID:9006082; 1 more
- Eya4: (TS19, RNA in situ) PMID:19606496; (TS19, RNA in situ) PMID:9887327
- Fadd (Fas associated via death domain): (TS16, RNA in situ) PMID:9506948
- Fancc: (TS22, RNA in situ) PMID:8789444; (TS16, RNA in situ) PMID:8789444; 1 more
- Fap: (TS21, immunohistochemistry) PMID:10629066; (TS23, RNA in situ) PMID:21267068
- Fbl: (TS22, RNA in situ) PMID:35041640
- Fbln1: (TS21, RNA in situ) PMID:8850569; (TS17, immunohistochemistry) PMID:18538758; 3 more
- Fbln2: (TS21, RNA in situ) PMID:8850569
- Fbln5: (TS20, RNA in situ) PMID:10428823; (TS23, RNA in situ) PMID:21267068; 1 more
- Fbn1: (TS16, RNA in situ) PMID:7744963
- Fbn2: (TS16, RNA in situ) PMID:7744963
- Fgf1: (TS15, RNA in situ) PMID:15080504
- Fgf10: (TS22, RNA in situ) PMID:10821755; (TS21, RNA in situ) PMID:10821755; 3 more
- Fgf12: (TS17, RNA in situ) PMID:9232594
- Fgf5: (TS20, RNA in situ) PMID:1794310; (TS19, RNA in situ) PMID:1794310
- Fgf6: (TS20, RNA in situ) PMID:8223280
- Fgf7 (fibroblast growth factor 7): (TS24, RNA in situ) PMID:7655084
- Fgf8: (TS15, RNA in situ) PMID:21070765; (TS12, RNA in situ) PMID:7583127
- Fgfr1 (fibroblast growth factor receptor 1): (TS22, RNA in situ) PMID:1667382; (TS24, RNA in situ) PMID:32857879; 5 more
- Fgfr2: (TS23, RNA in situ) PMID:14512019; (TS24, RNA in situ) PMID:7655084; 2 more
- Fhl1: (TS23, RNA in situ) PMID:21267068
- Flrt2: (TS21, RNA in situ) PMID:19635589; (TS17, RNA in situ) PMID:19635589; 3 more
- Flrt3: (TS17, RNA in situ) PMID:16872596; (TS18, RNA in situ) PMID:16872596
- Flt4: (TS13, RNA in situ) PMID:7724599; (TS13, RNA in situ) PMID:9012504
- Fn1: (TS24, immunohistochemistry) PMID:7813040; (TS15, immunohistochemistry) PMID:7526952; 1 more
- Fndc5: (TS21, RNA in situ) PMID:12112469
- Foxc1: (TS13, RNA in situ) PMID:33667029; (TS15, knock-in reporter) PMID:9635428; 18 more
- Foxc2: (TS17, RNA in situ) PMID:9409679; (TS17, RNA in situ) PMID:33667029; 17 more
- Foxd1: (TS20, RNA in situ) PMID:7815060; (TS19, RNA in situ) PMID:7815060; 1 more
- Foxd2: (TS14, RNA in situ) PMID:8375339
- Foxf1: (TS20, knock-in reporter) PMID:12711542; (TS15, RNA in situ) PMID:14745957
- Foxf2 (forkhead box F2): (TS15, RNA in situ) PMID:14745957; (TS17, RNA in situ) PMID:14745957
- Foxl2: (TS22, knock-in reporter) PMID:38517962; (TS20, immunohistochemistry) PMID:26134413; 1 more
- Foxp1: (TS20, RNA in situ) PMID:26969076
- Foxp2: (TS20, RNA in situ) PMID:26969076
- Frzb: (TS15, RNA in situ) PMID:9671940; (TS15, RNA in situ) PMID:9178261; 3 more
- Fstl1: (TS22, RNA in situ) PMID:17359964; (TS22, RNA in situ) PMID:11845287
- Fxn: (TS20, RNA in situ) PMID:9331900
- Fzd1: (TS20, RNA in situ) PMID:17582687; (TS17, RNA in situ) PMID:17582687; 1 more
- Fzd10: (TS15, RNA in situ) PMID:17582687; (TS20, RNA in situ) PMID:17582687; 1 more
- Fzd2: (TS17, RNA in situ) PMID:17582687; (TS20, RNA in situ) PMID:17582687; 1 more
- Fzd3: (TS15, RNA in situ) PMID:17582687; (TS17, RNA in situ) PMID:17582687
- Fzd4: (TS20, RNA in situ) PMID:17582687; (TS23, RNA in situ) PMID:21267068; 2 more
- Fzd6: (TS20, RNA in situ) PMID:17582687; (TS17, RNA in situ) PMID:17582687; 1 more
- Fzd7 (frizzled class receptor 7): (TS15, RNA in situ) PMID:17582687; (TS20, RNA in situ) PMID:17582687; 1 more
- Fzd9: (TS15, RNA in situ) PMID:17582687
- Gal (galanin and GMAP prepropeptide): (TS21, immunohistochemistry) PMID:19263439; (TS22, immunohistochemistry) PMID:19263439; 1 more
- Gas1 (growth arrest specific 1): (TS17, RNA in situ) PMID:11572986
- Gas2: (TS21, immunohistochemistry) PMID:10049561; (TS19, immunohistochemistry) PMID:10049561
- Gask1b: (TS23, RNA in situ) PMID:21267068
- Gata4: (TS13, RNA in situ) PMID:8045339
- Gata6: (TS19, immunohistochemistry) PMID:14516673
- Gcnt1: (TS23, RNA in situ) PMID:21267068
- Gcnt2 (glucosaminyl (N-acetyl) transferase 2): (TS12, immunohistochemistry) PMID:1964408
- Gdf10: (TS24, RNA in situ) PMID:32857879; (TS23, RNA in situ) PMID:21267068
- Gja1: (TS12, immunohistochemistry) PMID:1315676
- Gli1: (TS17, RNA in situ) PMID:12086465; (TS17, RNA in situ) PMID:31638440; 3 more
- Gli2: (TS22, RNA in situ) PMID:8150204; (TS19, RNA in situ) PMID:9006072; 1 more
- Gli3: (TS19, RNA in situ) PMID:9006072; (TS22, RNA in situ) PMID:8150204
- Glis1 (GLIS family zinc finger 1): (TS19, RNA in situ) PMID:12042312; (TS19, RNA in situ) PMID:12385751; 1 more
- Glis3: (TS20, RNA in situ) PMID:14500813; (TS19, RNA in situ) PMID:14500813
- Gna13: (TS17, RNA in situ) PMID:18924241
- Gpc6: (TS15, RNA in situ) PMID:17107664
- Gpx4: (TS19, RNA in situ) PMID:16458079
- Gsc (goosecoid homeobox): (TS22, RNA in situ) PMID:8101169
- Gtf2i: (TS12, immunohistochemistry) PMID:20642858
- Gtf2ird1: (TS19, immunohistochemistry) PMID:12971990; (TS13, immunohistochemistry) PMID:12971990; 2 more
- H13: (TS13, RNA in situ) PMID:12972007; (TS17, RNA in situ) PMID:12972007
- H3f3a: (TS15, RNA in situ) PMID:24249052
- Hacd1 (3-hydroxyacyl-CoA dehydratase 1): (TS20, RNA in situ) PMID:10644438
- Has2: (TS15, RNA in situ) PMID:10930438; (TS13, RNA in situ) PMID:10930438
- Hdac1: (TS19, RNA in situ) PMID:20979029; (TS16, RNA in situ) PMID:20979029
- Hdac2 (histone deacetylase 2): (TS16, RNA in situ) PMID:20979029; (TS19, RNA in situ) PMID:20979029; 1 more
- Hdac3: (TS19, RNA in situ) PMID:20979029
- Hectd1: (TS11, knock-in reporter) PMID:17442300; (TS15, knock-in reporter) PMID:17442300; 1 more
- Hes1: (TS24, RNA in situ) PMID:32857879
- Hes6: (TS23, RNA in situ) PMID:21267068
- Hey1: (TS23, RNA in situ) PMID:32857879; (TS22, RNA in situ) PMID:32857879
- Hey2: (TS23, RNA in situ) PMID:10588864
- Heyl (hairy/enhancer-of-split related with YRPW motif-like): (TS22, RNA in situ) PMID:11044625; (TS15, RNA in situ) PMID:11044625; 2 more
- Hgf: (TS21, RT-PCR) PMID:23548689; (TS24, RT-PCR) PMID:23548689
- Hhex: (TS15, RNA in situ) PMID:20153842; (TS13, RNA in situ) PMID:9389666; 2 more
- Hhip: (TS24, RNA in situ) PMID:32857879
- Hic1: (TS19, RNA in situ) PMID:10072440; (TS17, RNA in situ) PMID:10072440; 1 more
- Hlx: (TS20, RNase protection) PMID:1672660
- Hmga1: (TS23, RNA in situ) PMID:21267068
- Hmga1b: (TS23, RNA in situ) PMID:21267068
- Hmgb1: (TS15, RNA in situ) PMID:8180479
- Hmgcs2: (TS23, RNA in situ) PMID:21267068
- Hmx1: (TS19, RNA in situ) PMID:27287804; (TS19, immunohistochemistry) PMID:22736458; 3 more
- Hoxa2: (TS20, knock-in reporter) PMID:9636074; (TS21, RNA in situ) PMID:9636074; 2 more
- Hoxb1: (TS13, RNA in situ) PMID:1983472
- Hoxd8: (TS20, RNA in situ) PMID:1982431
- Hoxd9: (TS20, RNA in situ) PMID:1982431; (TS20, RNA in situ) PMID:2569970; 1 more
- Hs6st2: (TS14, RNA in situ) PMID:15499561
- Hspb8: (TS23, RNA in situ) PMID:22213583
- Hspg2: (TS20, immunohistochemistry) PMID:9337134
- Hsph1: (TS15, immunohistochemistry) PMID:10378145
- Htr2a: (TS14, immunohistochemistry) PMID:10978843; (TS16, immunohistochemistry) PMID:10978843
- Htr2b (5-hydroxytryptamine (serotonin) receptor 2B): (TS16, immunohistochemistry) PMID:10978843
- Htr2c: (TS15, immunohistochemistry) PMID:10978843; (TS16, immunohistochemistry) PMID:10978843
- Hunk: (TS15, RNA in situ) PMID:12466855
- Id1: (TS18, RNA in situ) PMID:8405673; (TS20, RNA in situ) PMID:1426618; 2 more
- Id2: (TS13, RNA in situ) PMID:8922523
- Id3 (inhibitor of DNA binding 3): (TS13, RNA in situ) PMID:8922523
- Iffo1: (TS23, RNA in situ) PMID:21267068
- Ifitm3: (TS13, immunohistochemistry) PMID:23639725
- Igdcc3: (TS17, RNA in situ) PMID:9507132
- Igf2: (TS12, RNA in situ) PMID:1964408; (TS12, immunohistochemistry) PMID:1964408; 1 more
- Igf2os: (TS23, RNA in situ) PMID:21267068
- Igf2r: (TS12, immunohistochemistry) PMID:1964408
- Igsf10: (TS17, RNA in situ) PMID:18848646
- Il11ra1: (TS25, RNA in situ) PMID:21741611; (TS22, RNA in situ) PMID:21741611
- Il11ra2: (TS20, RNA in situ) PMID:7813775
- Il17rd: (TS20, RNA in situ) PMID:11960706
- Inka1: (TS13, knock-in reporter) PMID:20175189; (TS13, RNA in situ) PMID:20175189; 1 more
- Irx1: (TS17, RNA in situ) PMID:9486539; (TS15, RNA in situ) PMID:9486539; 1 more
- Irx2: (TS20, RNA in situ) PMID:11520674; (TS17, RNA in situ) PMID:9486539; 1 more
- Irx3: (TS15, RNA in situ) PMID:9486539; (TS15, RNA in situ) PMID:9427753; 4 more
